Qser1
Mus musculus, miEAA, NPInter mature

microRNAs (6):
mmu-miR-200a-3p, mmu-miR-217-5p, mmu-miR-145a-3p, mmu-miR-145b, mmu-miR-141-3p, mmu-miR-124-3p
